microRNA set: pre-miRNA export from nucleus
Species: Homo sapiens
Database: miEAA, miRPathDB GO Biological process mature

microRNAs (1):
hsa-miR-92b-3p
